Organism: Macaca mulatta
Source: Gene Ontology annotations
Aspect: biological process
Evidence codes: IEA electronic annotation

Genes annotated directly: involved in, IEA (7):
- DAB2IP (DAB2 interacting protein)
- EMILIN1 (elastin microfibril interfacer 1)
- EPN2 (epsin 2)
- HGS (hepatocyte growth factor-regulated tyrosine kinase substrate)
- MMRN2 (multimerin 2)
- NEDD4 (NEDD4 E3 ubiquitin protein ligase)
- PTPN1 (protein tyrosine phosphatase non-receptor type 1)

GO term: negative regulation of vascular endothelial growth factor receptor signaling pathway
Any process that stops, prevents, or reduces the frequency, rate or extent of vascular endothelial growth factor receptor signaling pathway activity.
Identifier: GO:0030948
Synonyms: down regulation of vascular endothelial growth factor receptor signaling pathway; down-regulation of vascular endothelial growth factor receptor signaling pathway; downregulation of vascular endothelial growth factor receptor signaling pathway; negative regulation of vascular endothelial growth factor receptor signalling pathway; negative regulation of VEGF receptor signaling pathway; negative regulation of VEGF receptor signalling pathway
Parent terms: is a negative regulation of signal transduction; is a regulation of vascular endothelial growth factor receptor signaling pathway; is a negative regulation of cellular response to growth factor stimulus
Regulates: negatively regulates vascular endothelial growth factor receptor signaling pathway
